Organism: Caenorhabditis elegans
Source: Gene Ontology annotations
Aspect: biological process
Evidence codes: IBA biological aspect of ancestor

Genes annotated directly (1):
- pik-1 (Pelle-like serine/threonine-protein kinase pik-1): involved in, IBA

GO term: lipopolysaccharide-mediated signaling pathway
The series of molecular signals initiated by the binding of a lipopolysaccharide (LPS) to a receptor on the surface of a target cell, and ending with the regulation of a downstream cellular process, e.g. transcription. Lipopolysaccharides are major components of the outer membrane of Gram-negative bacteria, making them prime targets for recognition by the immune system.
Identifier: GO:0031663
Synonyms: lipopolysaccharide-mediated signalling pathway; LPS-mediated signaling pathway
Parent terms: is a cell surface receptor signaling pathway; part of cellular response to lipopolysaccharide
